# regulation of GTPase activity

Organism: Danio rerio
Source: FishEnrichr library Phenotype GeneRIF Predicted zscore
Set type: genes predicted for the term from their co-expression with genes already linked to it

Genes (88):
sox11b, acvr2ba, ttk, sox3, rbmx, wls, cxcr4a, snu13b, ruvbl2, nusap1, hdac1, irag2, apela, ncaph, ctcf, smarca4a, cyp26a1, tdgf1, arf1, dvl2, amotl2a, dtl, nucleolin, panx1a, aspm,
aurka, sae1, gpc4, asb11, cxadr, mapk14a, elavl1a, mych, dkc1, gna13b, slc43a1a, uhrf1, slc2a10, sall4, vgll4l, nipblb, pou5f3, brd2a, fzd7b, yap1, hcfc1a, pals1a, tp53, snai1a, vangl2,
bms1, vrtn, ccnd1, etv4, fbl, smo, rarab, pard6gb, ssrp1a, lfng, tcf3a, cdc6, cdc25b, fgfr1a, stm, pnn, chd7, id1, igf2bp1, ddx27, smad5, gspt1l, ddx39ab, sfrp1a, vox,
prim1, akap12b, ctnna1, esco2, cdt1, gdf3, pwp2h, ezh2, tbx16, dhx16, ybx1, ajuba, ror2
